Organism: Nakaseomyces glabratus CBS 138
Source: Gene Ontology annotations
Aspect: biological process
Evidence codes: IEA electronic annotation

Genes annotated directly (3):
- CAGL0E05720g: acts upstream of or within, IEA
- CAGL0I08899g: acts upstream of or within, IEA
- CAGL0J01089g: acts upstream of or within, IEA

GO term: meiotic spindle assembly checkpoint signaling
A signal transduction process that contributes to a meiotic spindle assembly checkpoint, that delays the metaphase/anaphase transition of a meiotic cell cycle until the spindle is correctly assembled and chromosomes are attached to the spindle.
Identifier: GO:0033316
Synonyms: meiotic spindle assembly checkpoint; signal transduction involved in meiotic spindle assembly checkpoint
Parent terms: is a meiotic spindle checkpoint signaling; is a spindle assembly checkpoint signaling
Child terms with annotated genes: meiosis I spindle assembly checkpoint signaling (2)
